GO term: malonyl-CoA catabolic process
Species: Gallus gallus
Database: Gene Ontology annotations
Description: The chemical reactions and pathways resulting in the breakdown of malonyl-CoA, the S-malonyl derivative of coenzyme A.
Identifier: GO:2001294
Synonyms: malonyl-CoA breakdown; malonyl-CoA catabolism; malonyl-CoA degradation
Parent terms: is a sulfur compound catabolic process; is a purine-containing compound catabolic process; is a nucleoside phosphate catabolic process; is a malonyl-CoA metabolic process
Aspect: biological process
Evidence codes: IBA biological aspect of ancestor; IEA electronic annotation; ISS sequence or structural similarity

Genes annotated directly (2):
- MLYCD (malonyl-CoA decarboxylase): involved in, IBA; IEA
- NUDT19 (nudix hydrolase 19): involved in, ISS; IEA
